Relations of Homo sapiens ADAMTS14 in curated interaction databases, through Pathway Commons

ADAMTS14 interacts with APBB1 (IntAct) [PMID 24284412]; DNASE1L1 (BioGRID) [PMID 33961781]; PRG2 (BioGRID) [PMID 33961781].